Ionotropic Glutamate Receptor Binding (GO:0035255)
Homo sapiens, Enrichr library GO Molecular Function 2026

Set type: genes annotated to a Gene Ontology molecular function
Resource: http://www.geneontology.org/

Genes (18):
- CDK5 (cyclin dependent kinase 5)
- DLG1 (discs large MAGUK scaffold protein 1)
- DLG2 (discs large MAGUK scaffold protein 2)
- DLG3 (discs large MAGUK scaffold protein 3)
- DLG4 (discs large MAGUK scaffold protein 4)
- GNAS (GNAS complex locus)
- IGSF11 (immunoglobulin superfamily member 11)
- NETO1 (neuropilin and tolloid like 1)
- NETO2 (neuropilin and tolloid like 2)
- NSF (N-ethylmaleimide sensitive factor, vesicle fusing ATPase)
- PTK2B (protein tyrosine kinase 2 beta)
- SHANK1 (SH3 and multiple ankyrin repeat domains 1)
- SHANK2 (SH3 and multiple ankyrin repeat domains 2)
- SHANK3 (SH3 and multiple ankyrin repeat domains 3)
- SHISA6 (shisa family member 6)
- SHISA7 (shisa family member 7)
- SQSTM1 (sequestosome 1)
- SRC (SRC proto-oncogene, non-receptor tyrosine kinase)
